Organism: Mus musculus
Source: Alliance of Genome Resources curated wild-type expression
Aspect: anatomical structure

Genes expressed here (1):
- Gdf5 (growth differentiation factor 5): (TS23, RNA in situ) PMID:30225906

Structure: hindlimb proximal interphalangeal joint
Identifier: EMAPA:38047
Parent terms: is a hindlimb interphalangeal joint; is a proximal interphalangeal joint
